GO Molecular Function Annotations 2025
Organism: Homo sapiens
Source: Harmonizome
curated annotations of genes with molecular functions

## NAD-dependent protein biotinidase activity
Genes: SIRT4

## dolichyl-P-Man:Man(7)GlcNAc(2)-PP-dolichol alpha-1,6-mannosyltransferase
Genes: ALG12

## porphobilinogen synthase activity
Catalysis of the reaction: 2 5-aminolevulinate = 2 H(2)O + H(+) + porphobilinogen. (Gene Ontology, GO_0004655)
Genes: ALAD

## lactosylceramide alpha-2,3-sialyltransferase activity
Catalysis of the reaction: cytolipin-H + CMP-N-acetylneuraminate = alpha-N-acetylneuraminyl-2,3-beta-D-galactosyl-1,4-beta-D-glucosylceramide + CMP. Alpha-N-acetylneuraminyl-2,3-beta-D-galactosyl-1,4-beta-D-glucosylceramide is also known as GM3. (Gene Ontology, GO_0047291)
Genes: ST3GAL5

## kainate selective glutamate receptor activity
An ionotropic glutamate receptor activity that exhibits fast gating by glutamate, acts by opening a cation channel permeable to sodium and potassium, and for which kainate is an agonist. (Gene Ontology, GO_0015277)
Genes: GRIK1, GRIK3, GRIK4, GRIK5

## sulfate adenylyltransferase activity
Catalysis of the transfer of an adenylyl group from an adenosine nucleotide (ATP or ADP) to sulfate, forming adenylylsulfate. (Gene Ontology, GO_0004779)
Genes: PAPSS1, PAPSS2

## Delta4-3-oxosteroid 5beta-reductase activity
Catalysis of the reactions: (1) 5beta-cholestan-3-one + NADP+ = cholest-4-en-3-one + NADPH + H+ and (2) 17,21-dihydroxy-5beta-pregnane-3,11,20-trione + NADP+ = cortisone + NADPH + H+. (Gene Ontology, GO_0047787)
Genes: AKR1C3

## apelin receptor activity
Genes: APLNR

## tRNA (guanine(7)-N2)-methyltransferase activity
Genes: THUMPD3

## 12-hydroxyheptadecatrienoic acid synthase activity
Genes: TBXAS1

## dolichyl-diphosphooligosaccharide-protein glycotransferase activity
Catalysis of the reaction: dolichyl diphosphooligosaccharide + protein L-asparagine = dolichyl diphosphate + a glycoprotein with the oligosaccharide chain attached by glycosylamine linkage to protein L-asparagine. (Gene Ontology, GO_0004579)
Genes: OSTC, RPN1, RPN2, STT3A, STT3B

## tRNA N4-acetyltransferase activity
Genes: NAT10

## glycogen synthase activity, transferring glucose-1-phosphate
Catalysis of the reaction: UDP-glucose + (1,4)-alpha-D-glucosyl(n) = UMP + (1,4)-alpha-D-glucosyl(n)-glucose-1-phosphate. (Gene Ontology, GO_0061547)
Genes: GYS1, GYS2

## choline-phosphate cytidylyltransferase activity
Catalysis of the reaction: CTP + choline phosphate = diphosphate + CDP-choline. (Gene Ontology, GO_0004105)
Genes: PCYT1A, PCYT1B

## cholesterol-5,6-oxide hydrolase activity
Genes: DHCR7, SH3D19

## NADP+ binding
Genes: GMDS, HSD17B1, PCDHGA5

## phosphatidylglycerol transfer activity
Genes: PLTP

## cardiolipin synthase (CMP-forming)
Genes: CRLS1

## alanine-oxo-acid transaminase activity
Catalysis of the reaction: L-alanine + a 2-oxo acid = pyruvate + an L-amino acid. (Gene Ontology, GO_0047635)
Genes: GPT, GPT2

## IgM binding
Interacting selectively and non-covalently with an immunoglobulin of the IgM isotype. (Gene Ontology, GO_0001791)
Genes: CD22, FCMR, LILRA2

## 3-demethoxyubiquinol 3-hydroxylase activity
Genes: COQ7

## amylin binding
Genes: APP

## FFAT motif binding
Interacting selectively and non-covalently with the FFAT motif, a short motif containing diphenylalanine in an acidic tract that targets proteins to the cytosolic surface of the ER and to the nuclear membrane by binding directly to members of the VAP (VAMP-associated protein) protein family. (Gene Ontology, GO_0033149)
Genes: MOSPD2, VAPA, VAPB

## dCTP deaminase activity
Genes: APOBEC3G

## (S)-2-hydroxy-acid oxidase activity
Catalysis of the reaction: (S)-2-hydroxy-acid + O2 = 2-oxo acid + hydrogen peroxide. (Gene Ontology, GO_0003973)
Genes: HAO1, HAO2

## NAD+-protein-glutamate ADP-ribosyltransferase activity
Genes: PARP1, PARP16, PARP2, PARP3

## D3 dopamine receptor binding
Interacting selectively and non-covalently with a D3 dopamine receptor. (Gene Ontology, GO_0031750)
Genes: CLIC6

## deoxynucleoside triphosphate hydrolase activity
Genes: SAMHD1

## peptide dopaminyltransferase activity
Genes: TGM2

## deoxyribonuclease II activity
Catalysis of the endonucleolytic cleavage of DNA to 3'-phosphodinucleotide and 3'-phosphooligonucleotide end products. (Gene Ontology, GO_0004531)
Genes: DNASE2, DNASE2B

